# PAX1 (paired box 1)

Organism: Homo sapiens
Source: ChEA3 tissue library, cervix
Content: genes co-expressed with the factor in samples of this tissue

Co-expressed genes (300):
OR2B7P, LRRC55, RP11-655M14.14, RP11-351I24.3, MTCO3P11, MRPL57P3, RP11-7G12.2, AP000351.13, CELF3, SPATA3, RP11-510M2.4, SLC25A6P4, CHIAP1, AC012078.2, RP11-23B5.2, HPRT1P3, RP11-107G24.3, DMRTC2, DGAT2L7P, API5P1, GAPDHP16, MARK2P6, MAP1LC3BP1, HMGN1P12, PRAMEF19,
KRT18P58, CRYGC, PIP5K1P1, AC012354.8, AP000344.4, MT-ND1, ATOH1, RPSAP22, SPEM2, CICP17, RP11-760D2.13, SERPINC1, SDHCP2, GPR25, RP11-318C24.1, GDPD4, CTD-2010I16.1, RP11-125F14.2, SERBP1P6, CCDC172, RP11-19G24.2, AMIGO3, RP11-670E13.3, ZFP57, PRDX3P2,
XXCOS-LUCA11.5, RP11-28B23.1, SPANXB1, RP5-972B16.2, ERICH4, AC091180.1, RP11-235E17.5, RP5-1042K10.12, BRI3P1, TMEM151B, CREB3L1, RP11-20D14.4, AC006355.3, RP11-307I2.1, ENPP7P6, VN1R42P, PDE6C, RP11-1134I14.2, CTD-2583A14.11, RP11-19N8.2, RP11-684B2.3, RP3-468K18.6, PPIHP1, HNRNPA1P49, TARM1,
AF186192.5, KLHL38, EIF4EBP1P1, CSAG4, MTND5P15, RP11-2C24.5, NAT8, DUTP6, IGLVIVOR22-2, LOC102724594, PRPF38B, RP3-355L5.3, RP5-875H3.2, STOX2, RP11-479O9.3, PTPRM, RP11-57A19.4, HSFY1, AC004893.10, LHX4, RP11-187C18.4, MAGEA12, SPDYE22P, PATE4, RP3-389A20.5,
CHADL, POM121B, BPIFA4P, SMCO1, RP6-218J18.2, RP11-767N6.2, AKAP8P1, HMGN1P3, KDM5D, DNAJB7, OR7E59P, RP11-212D19.5, TEX56P, RP11-347J14.4, RAD51L3-RFFL, ERG, RP11-152F13.10, RP11-77B22.1, LRIT3, EPB41L2, RNPS1, SUGP2, RP1-179P9.3, CYP2F1, GRAMD4P8,
CTA-246H3.11, RPL29P11, STARD8, DNAJB8, SAPCD2P3, KLHDC4, PVRIG, TSHZ2, MAGOH2P, PIGHP1, KARS1P2, HMGN1P15, BTN1A1, DBIL5P2, XXBAC-B562F10.12, RGR, TVP23CP2, SETD5, ALLC, RPL7L1P10, KIAA1958, CLDN24, CEACAMP1, TEX29, ARGFXP2,
POFUT3, VN1R2, GUCY2EP, UCP3, RP11-667M19.4, KATNAL2, ZSCAN9, RPL32P3, PLCD4, CEACAMP5, RP1-159A19.3, RP11-485M7.1, LAGE3P1, CDK4P1, SFSWAP, ZNF852, SULT1C5P, TRGV9, CCNYL2, FARP1, RP11-520B13.8, PRSS3P4, CDCA3, MDC1, CTA-313A17.5,
PMFBP1, POLG2, PRG2, RP13-279N23.2, TAMM41, ECEL1P2, RP11-640N20.9, NPTX1, EEF1DP5, TMEM89, RP11-201O14.1, HPR, ISM1, EXOC8, GAD2, SLC30A10, SIK2, POLHP1, RBM26, SALL4, ADGRL1, MIX23P3, PSMC1P3, AGO1, HMGB3P22,
CTD-2008P7.5, UBE2FP3, PHB1P15, AMER1, ALG9, KRT17P4, COG1, ZNF767P, CELF1, DDX42, RP11-174N3.4, AC073052.1, BRD9, DNHD1, AOC2, MBTD1, TRIM3, PIK3C2B, ZNF789, ZNF831, OSBPL10, ESPNP, RP11-460I13.6, MAP2K4P1, GNAL,
HSPA8P14, RBM33, LINC02693, PMS2P3, AC024560.3, NYX, SRRM2, OVGP1, MGAT5B, BOLA2P2, BCRP7, RP11-589M4.4, CTB-54O9.9, SRP68P3, CLEC16A, LGSN, TCERG1, CTD-2083E4.5, PRPF3, MAPK4, CCDC83, TTLL3, PURA, RPRM, AC013470.8,
GAB1, RP1-130L23.1, PRKAA2, TEX38, KCNK7, VWA8, RP5-1142J19.2, RP11-409K15.1, LUC7L2, SLC25A14P1, CYP2A6, ZKSCAN8P1, MRPS21P3, KHDC4, AKR1B15, WNK1, B3GALNT2, FBXO43, SYNGAP1, RP11-159H22.1, CLTCL1, SNAP25, TDRD10, AC002400.1, SLC26A5,
CUX1, MAGI1, RP4-612B18.3, NSUN5P1, FAM221B, PIEZO2, RP11-326C3.16, HOXD11, RP11-203L2.3, RRP8, AL365181.1, ZPBP2, ADAT2, ARHGAP21, RP11-989E6.11, WDR37, PHACTR2P1, TCEA1P4, NEU3, NRBF2P5, SUMO2P14, CAV3, PDE4D, PURB, CSTPP1
